Organism: Homo sapiens
Source: DisGeNET, all sources
Class: Experimental Model of Disease

Score 0.3 or more (40):
- AHR (aryl hydrocarbon receptor)
- ALB (albumin)
- CALCA (calcitonin related polypeptide alpha)
- CAT (catalase)
- CD69 (CD69 molecule)
- COL2A1 (collagen type II alpha 1 chain)
- CP (ceruloplasmin)
- CRP (C-reactive protein)
- DNMT1 (DNA methyltransferase 1)
- EGFR (epidermal growth factor receptor)
- ACSL1 (acyl-CoA synthetase long chain family member 1)
- ACSL4 (acyl-CoA synthetase long chain family member 4)
- GSK3B (glycogen synthase kinase 3 beta)
- IFNG (interferon gamma)
- IL1B (interleukin 1 beta)
- IL4 (interleukin 4)
- IL6 (interleukin 6)
- IL10 (interleukin 10)
- IL13 (interleukin 13)
- IL17A (interleukin 17A)
- LEP (leptin)
- MMP3 (matrix metallopeptidase 3)
- MPO (myeloperoxidase)
- TNFRSF11B (TNF receptor superfamily member 11b)
- ABCB1 (ATP binding cassette subfamily B member 1)
- PTGER4 (prostaglandin E receptor 4)
- RAG2 (recombination activating 2)
- SAA1 (serum amyloid A1)
- SFRP4 (secreted frizzled related protein 4)
- STAT1 (signal transducer and activator of transcription 1)
- STAT3 (signal transducer and activator of transcription 3)
- TAC1 (tachykinin precursor 1)
- TNF (tumor necrosis factor)
- VEGFA (vascular endothelial growth factor A)
- IL33R (interleukin 33 receptor)
- ADIPOQ (adiponectin, C1Q and collagen domain containing)
- ACSL5 (acyl-CoA synthetase long chain family member 5)
- TXNDC5 (thioredoxin domain containing 5)
- IL33 (interleukin 33)
- MIR152 (microRNA 152)

Score 0.1 to 0.3 (3):
DNASE2, FCGR1A, MIR26A1

Disease: Arthritis, Adjuvant-Induced
UMLS: C0003865
